Disease: Papillary thyroid carcinoma
Species: Homo sapiens
Database: DisGeNET, curated associations
UMLS: C0238463
Class: Neoplastic Process

Associated genes (86):
- BRAF (B-Raf proto-oncogene, serine/threonine kinase): score 0.90; CTD, ORPHANET; 8 papers
- NKX2-1 (NK2 homeobox 1): score 0.70; CTD, ORPHANET; 1 papers
- RET (ret proto-oncogene): score 0.60; CTD, ORPHANET; 3 papers
- CCDC6 (coiled-coil domain containing 6): score 0.60; CTD, ORPHANET; 2 papers
- FOXE1 (forkhead box E1): score 0.50; ORPHANET; 1 papers
- KRAS (KRas proto-oncogene, GTPase): score 0.40; ORPHANET; 4 papers
- NRAS (NRAS proto-oncogene, GTPase): score 0.40; ORPHANET; 4 papers
- NTRK1 (neurotrophic receptor tyrosine kinase 1): score 0.40; ORPHANET; 3 papers
- PPARG (peroxisome proliferator activated receptor gamma): score 0.40; ORPHANET; 4 papers
- PAX8 (paired box 8): score 0.40; ORPHANET; 4 papers
- NCOA4 (nuclear receptor coactivator 4): score 0.40; ORPHANET; 2 papers
- DIRC3 (disrupted in renal carcinoma 3): score 0.40; ORPHANET; 1 papers
- NTRK3 (neurotrophic receptor tyrosine kinase 3): score 0.36; ORPHANET; 1 papers
- ALK (ALK receptor tyrosine kinase): score 0.35; ORPHANET; 2 papers
- GAS8-AS1 (GAS8 antisense RNA 1): score 0.35; ORPHANET; 1 papers
- ETV6 (ETS variant transcription factor 6): score 0.35; ORPHANET; 1 papers
- HRAS (HRas proto-oncogene, GTPase): score 0.34; ORPHANET; 4 papers
- PTCSC3 (papillary thyroid carcinoma susceptibility candidate 3): score 0.34; GENOMICS_ENGLAND; 1 papers
- EIF1AX (eukaryotic translation initiation factor 1A X-linked): score 0.33; ORPHANET; 1 papers
- SNAI1 (snail family transcriptional repressor 1): score 0.33; CTD; 1 papers
- ERC1 (ELKS/RAB6-interacting/CAST family member 1): score 0.33; ORPHANET; 1 papers
- MIR485 (microRNA 485): score 0.33; CTD; 1 papers
- DIO3 (iodothyronine deiodinase 3): score 0.32; CTD; 1 papers
- TPR (translocated promoter region, nuclear basket protein): score 0.32; ORPHANET; 2 papers
- TFG (trafficking from ER to golgi regulator): score 0.32; ORPHANET; 2 papers
- LPAR4 (lysophosphatidic acid receptor 4): score 0.31; ORPHANET; 1 papers
- PCM1 (pericentriolar material 1): score 0.31; ORPHANET; 1 papers
- TRIM27 (tripartite motif containing 27): score 0.31; ORPHANET; 2 papers
- TRIM24 (tripartite motif containing 24): score 0.31; ORPHANET; 2 papers
- TRIM33 (tripartite motif containing 33): score 0.31; ORPHANET; 2 papers
- MIR136 (microRNA 136): score 0.31; CTD; 1 papers
- MIR299 (microRNA 299): score 0.31; CTD; 1 papers
- MIR376C (microRNA 376c): score 0.31; CTD; 1 papers
- MIR369 (microRNA 369): score 0.31; CTD; 1 papers
- MIR381 (microRNA 381): score 0.31; CTD; 1 papers
- MIR431 (microRNA 431): score 0.31; CTD; 1 papers
- MIR409 (microRNA 409): score 0.31; CTD; 1 papers
- MIR539 (microRNA 539): score 0.31; CTD; 1 papers
- MIR654 (microRNA 654): score 0.31; CTD; 1 papers
- MIR758 (microRNA 758): score 0.31; CTD; 1 papers
- DYNC1H1 (dynein cytoplasmic 1 heavy chain 1): score 0.30; CTD; 1 papers
- PPP2R5C (protein phosphatase 2 regulatory subunit B'gamma): score 0.30; CTD; 1 papers
- SNAI2 (snail family transcriptional repressor 2): score 0.30; CTD; 1 papers
- ZEB1 (zinc finger E-box binding homeobox 1): score 0.30; CTD; 1 papers
- WARS1 (tryptophanyl-tRNA synthetase 1): score 0.30; CTD; 1 papers
- ZEB2 (zinc finger E-box binding homeobox 2): score 0.30; CTD; 1 papers
- GOLGA5 (golgin A5): score 0.30; ORPHANET; 2 papers
- NDUFA13 (NADH:ubiquinone oxidoreductase subunit A13): score 0.30; ORPHANET; 1 papers
- BEGAIN (brain enriched guanylate kinase associated): score 0.30; CTD; 1 papers
- DIO3OS (DIO3 opposite strand upstream RNA): score 0.30; CTD; 1 papers
- WDR20 (WD repeat domain 20): score 0.30; CTD; 1 papers
- MIR127 (microRNA 127): score 0.30; CTD; 1 papers
- MIR134 (microRNA 134): score 0.30; CTD; 1 papers
- MIR154 (microRNA 154): score 0.30; CTD; 1 papers
- MIR323A (microRNA 323a): score 0.30; CTD; 1 papers
- MIR337 (microRNA 337): score 0.30; CTD; 1 papers
- MIR370 (microRNA 370): score 0.30; CTD; 1 papers
- MIR376A1 (microRNA 376a-1): score 0.30; CTD; 1 papers
- MIR377 (microRNA 377): score 0.30; CTD; 1 papers
- MIR379 (microRNA 379): score 0.30; CTD; 1 papers
- MIR380 (microRNA 380): score 0.30; CTD; 1 papers
- MIR382 (microRNA 382): score 0.30; CTD; 1 papers
- MIR433 (microRNA 433): score 0.30; CTD; 1 papers
- MIR329-1 (microRNA 329-1): score 0.30; CTD; 1 papers
- MIR323B (microRNA 323b): score 0.30; CTD; 1 papers
- MIR412 (microRNA 412): score 0.30; CTD; 1 papers
- MIR410 (microRNA 410): score 0.30; CTD; 1 papers
- MIR376B (microRNA 376b): score 0.30; CTD; 1 papers
- MIR493 (microRNA 493): score 0.30; CTD; 1 papers
- MIR432 (microRNA 432): score 0.30; CTD; 1 papers
- MIR494 (microRNA 494): score 0.30; CTD; 1 papers
- MIR495 (microRNA 495): score 0.30; CTD; 1 papers
- MIR496 (microRNA 496): score 0.30; CTD; 1 papers
- MIR487A (microRNA 487a): score 0.30; CTD; 1 papers
- MIR376A2 (microRNA 376a-2): score 0.30; CTD; 1 papers
- MIR487B (microRNA 487b): score 0.30; CTD; 1 papers
- MIR411 (microRNA 411): score 0.30; CTD; 1 papers
- MIR655 (microRNA 655): score 0.30; CTD; 1 papers
- MIR656 (microRNA 656): score 0.30; CTD; 1 papers
- MIR770 (microRNA 770): score 0.30; CTD; 1 papers
- MIR300 (microRNA 300): score 0.30; CTD; 1 papers
- MIR543 (microRNA 543): score 0.30; CTD; 1 papers
- MIR889 (microRNA 889): score 0.30; CTD; 1 papers
- MIR1247 (microRNA 1247): score 0.30; CTD; 1 papers
- MIR1197 (microRNA 1197): score 0.30; CTD; 1 papers
- MIR1193 (microRNA 1193): score 0.30; CTD; 1 papers
